# positive regulation of cell fate commitment (GO:0010455)

Organism: Homo sapiens
Source: miEAA, GO Annotations mature

microRNAs (4):
- hsa-miR-1-3p
- hsa-miR-206
- hsa-miR-133a-3p
- hsa-miR-208a-3p
